Organism: Homo sapiens
Source: KEA3, Cheng.PPI library
Content: binding partners compiled by Cheng and colleagues

Interacting proteins (105):
DUSP3 FCER1A PXN SIT1 SH2B2 CBLB RPS6KB1 MAP4K1 SP1 LCK SLA GAB2 CD79A SIRPB1 NEDD4 TUBG1 CD3E POU2AF1 CRKL TRAF6 FCRL3 HDAC1 ERBB3 CD79B CSF2RB
SNCA FCGR1A SLC4A1 FYN FGR UBASH3B GRAP2 FCGR2A LAT STAT5A USP25 CBL SRC SH3BP2 PRKD1 PAG1 IL15RA TYROBP TRAIP LAX1 IL2RB ERBB2 KRT14 NFAM1 FCER1G
TNFRSF1A PTK2B STAT3 DBNL HDAC6 EGFR MS4A2 CTTN STAT1 GRB2 HDAC3 JAK1 LYN NCK1 HDAC9 CD22 PIK3AP1 PRKCA CD37 SHC1 MAPK3 CALM1 MSN ITGB2 HNRNPU
HDAC4 RPS6KA2 S100A9 VAV1 SELPLG ITGB3 PLCG2 PTPN6 PTK2 PIK3R1 CSF3R HDAC2 HCLS1 RASA1 LCP2 CD4 PIK3R2 SEC23B EPOR BTK VAV2 CD19 BLNK TLR4 ERBB4
UBA52 RPS6KA1 RPS10 TUBA4A RPS6KB2

Kinase: SYK (spleen associated tyrosine kinase)
